Organism: Homo sapiens
Source: Harmonizome dataset HMDB Metabolites of Enzymes
Set type: metabolite
Association: protein-metabolite associations by manual literature curation
Measurement: association by literature curation

Genes (34):
APOA1, APOA4, APOA5, APOB, APOC3, APOE, CD36, CEL, CES1, CETP, CPT1A, CPT1B, CPT2, DGAT1, DGAT2, LIPA, LIPC, LIPE, LIPF, LIPG, LPL, MGLL, MOGAT1, MOGAT2, MOGAT3,
MTTP, P4HB, PLB1, PNLIP, PNLIPRP1, PNLIPRP2, PNPLA3, PNPLA4, SLC27A1

Gene set: TG(14:1(9Z)/20:1(11Z)/20:3n6)
Link: http://www.hmdb.ca/metabolites/HMDB47988
